Organism: Homo sapiens
Source: ChEA3 tissue library, hematopoietic
Content: genes co-expressed with the factor in samples of this tissue

Co-expressed genes (300):
SEC61A1, SDF4, NACC1, GANAB, CNOT12, SLC39A7, NDST1, ACTN4, YKT6, AP1S1, GLIS2, SCAF1, CLPTM1, CHPF, PCBP4, DVL1, CEP170B, HDLBP, GAS6, NELFB, MGAT4B, ATN1, PEA15, CLIC4, MTSS2,
ERF, SENP3, MRC2, SNPH, TIMP2, LAMP1, EIF4G1, SERPINH1, SCYL1, HNRNPUL2-BSCL2, PLXNA1, NIBAN2, FN1, PRRC2A, ARHGDIA, MMP14, TRAF7, SLC4A2, WNT5B, QSOX1, ITGB1, SEMA3F, RCN3, CLSTN1, GNG12,
FKBP10, AMOTL2, HTRA1, ATP1A1, GPC1, STC2, SHC1, HYOU1, FSCN1, CD151, SH3BP5L, HOXC10, PSAT1, SEPTIN10, HSPG2, SLC1A1, LAMC1, AKT1, ZNF598, FSTL1, MFGE8, SCARF2, LMF2, DKK3, TMEM129,
CHPF2, PRR12, VEGFA, FNDC4, RRBP1, APP, NOMO1, DGCR2, AP3D1, SNX7, ISY1-RAB43, B3GNT9, MXRA8, ZNF777, SH3PXD2B, ZNF768, TGFBI, EFEMP2, TRAM2, ITPR3, KHSRP, TMEM54, MMP2, SERPINE1, RPS6KA2,
CENPB, FBXL7, CAV1, CBARP, PSMD3, PTBP1, ATXN2L, FHOD3, PGAP6, ATP2A2, HSFX1, LOXL1, LTBP2, SCRIB, COPZ2, FLNA, TNFRSF12A, LASP1, EMILIN1, ZBTB12, FIBIN, PACSIN3, NEURL4, SLC52A2, P4HB,
IGFBP6, RP11-343C2.11, ANAPC2, ERRFI1, SURF4, VAT1, U2AF2, EPAS1, SF3A2, BAG6, MEIS3P1, MRGPRF, LMNB2, ZDHHC8, SLC1A5, RAB35, KLC2, SREBF2, ARFGAP1, PKM, ARHGEF25, FBXL19, RALY, PCNX3, PDLIM4,
IRX2-DT, RP11-5A19.5, EEF2, EIF4H, GNB1, TAOK2, MEDAG, G6PD, MYH9, INPPL1, AGRN, COL1A2, FLNC, TSPAN4, NOMO2, ITGB5, COL5A2, CHAC1, SERPINE2, TRNP1, MAST2, HNRNPUL1, CALM3, NOP9, PIEZO1,
PLEC, VASN, COL16A1, CTC-281F24.5, HRCT1, PDGFRB, SLC39A14, USP5, PCDHGA4, ZBTB45P2, ELK1, INO80E, RGMB, VEGFC, HDGF, EFEMP1, HIRA, TMEM250, SPOCK1, LRRC59, PEDS1-UBE2V1, COL4A2, ARHGEF2, PLOD1, ESRRA,
SPSB1, GNB2, SIX5, MAP7D1, CHTF8, RAB5C, SLC7A1, CNOT3, PERP, APH1A, PCOLCE, SIX2, TEAD1, NSMF, ARMCX2, MTA1, CCDC106, ADAMTS12, NUCB1, PPP6R1, PERM1, KCNMA1, SND1, FOXD1, FBN1,
THY1, LOX, PRPF19, VARS1, SLC7A5, GJD3, SLC35B2, MAZ, FGFRL1, WLS, DNAJC5, GSK3A, ANXA6, EIF5A, TMEM259, ATXN7L3, PLCG1, CTXN1, HMGA1, ZCCHC24, FURIN, GGN, NCS1, CRLF1, SPARC,
ZC3H7B, SREBF1, ISLR, NCOR2, NDOR1, KDM5C, ABL1, PTPN23, DCAF15, YWHAG, IGFBP3, LSM14B, CORO1B, KCTD17, BCL9L, TPM2, NXPH4, TXNDC5, IQCJ-SCHIP1, IFNWP19, BLTP2, MYO1B, TMEM198, PFN2, TPM4,
PDIA4, TBC1D9B, NT5E, BTBD2, ATAD3A, EIF4A1, MAP4, KDELR2, COL6A1, CCN1, GARS1, DDR2, LRFN4, DAZAP1, PPDPF, LURAP1L, LRP5, CAVIN3, SBNO2, UBE2M, ADAMTS7, TELO2, PPP1R3C, PLAU, SLC2A4RG

Transcription factor: NFE2L1 (NFE2 like bZIP transcription factor 1)
